Organism: Homo sapiens
Source: Harmonizome dataset GeneSigDB Published Gene Signatures
Set type: PubMedID
Association: gene-PubMedID associations by PubMedID of publication reporting gene signature
Measurement: association by data aggregation

Genes (21):
- ACTR3 (actin related protein 3)
- ARCN1 (archain 1 coat protein complex I subunit delta)
- ARG1 (arginase 1)
- CCT3 (chaperonin containing TCP1 subunit 3)
- CTNND1 (catenin delta 1)
- DSC2 (desmocollin 2)
- FOSL1 (FOS like 1, AP-1 transcription factor subunit)
- LYPLA1 (lysophospholipase 1)
- MST1 (macrophage stimulating 1)
- MYC (MYC proto-oncogene, bHLH transcription factor)
- NAP1L1 (nucleosome assembly protein 1 like 1)
- PTN (pleiotrophin)
- PTP4A3 (protein tyrosine phosphatase 4A3)
- SERPINB1 (serpin family B member 1)
- SERPINE1 (serpin family E member 1)
- SFTPC (surfactant protein C)
- SNRPB (small nuclear ribonucleoprotein polypeptides B and B1)
- SPRR1B (small proline rich protein 1B)
- SSBP1 (single stranded DNA binding protein 1)
- THBD (thrombomodulin)
- WEE1 (WEE1 G2 checkpoint kinase)

Gene list: 15064725-table1
Study: PMID:15064725
Link: http://genesigdb.org/genesigdb/signaturedetail.jsp?signatureId=15064725-table1
